Organism: Homo sapiens
Source: Harmonizome dataset GeneRIF Biological Term Annotations
Set type: biological term
Association: gene-biological term associations from literature-supported statements describing functions of genes
Measurement: association by literature curation

Genes (63):
- ADAR (adenosine deaminase RNA specific)
- AZI2 (5-azacytidine induced 2)
- BDNF (brain derived neurotrophic factor)
- CALR (calreticulin)
- CAMP (cathelicidin antimicrobial peptide)
- CASP8 (caspase 8)
- CASP9 (caspase 9)
- CCL5 (C-C motif chemokine ligand 5)
- CD274 (CD274 molecule)
- CDKN1A (cyclin dependent kinase inhibitor 1A)
- CSK (C-terminal Src kinase)
- CXCL8 (C-X-C motif chemokine ligand 8)
- DDX39B (DExD-box helicase 39B)
- DHX58 (DExH-box helicase 58)
- DICER1 (dicer 1, ribonuclease III)
- DUS2 (dihydrouridine synthase 2)
- EIF2A (eukaryotic translation initiation factor 2A)
- EIF2AK2 (eukaryotic translation initiation factor 2 alpha kinase 2)
- FKBP5 (FKBP prolyl isomerase 5)
- IFIH1 (interferon induced with helicase C domain 1)
- IFNB1 (interferon beta 1)
- IL10 (interleukin 10)
- IL1A (interleukin 1 alpha)
- ILF3 (interleukin enhancer binding factor 3)
- IRF3 (interferon regulatory factor 3)
- MAPK1 (mitogen-activated protein kinase 1)
- MAPK14 (mitogen-activated protein kinase 14)
- MAVS (mitochondrial antiviral signaling protein)
- MMP2 (matrix metallopeptidase 2)
- MMP9 (matrix metallopeptidase 9)
- MSR1 (macrophage scavenger receptor 1)
- MUC2 (mucin 2, oligomeric mucus/gel-forming)
- NOD2 (nucleotide binding oligomerization domain containing 2)
- OAS1 (2'-5'-oligoadenylate synthetase 1)
- OAS2 (2'-5'-oligoadenylate synthetase 2)
- PDCD1LG2 (programmed cell death 1 ligand 2)
- PLAT (plasminogen activator, tissue type)
- PRKRA (protein activator of interferon induced protein kinase EIF2AK2)
- RALBP1 (ralA binding protein 1)
- RELA (RELA proto-oncogene, NF-kB subunit)
- RELB (RELB proto-oncogene, NF-kB subunit)
- RIGI (RNA sensor RIG-I)
- RNASE1 (ribonuclease A family member 1, pancreatic)
- RNASEL (ribonuclease L)
- S100A8 (S100 calcium binding protein A8)
- S100A9 (S100 calcium binding protein A9)
- SERPINB9 (serpin family B member 9)
- SERPINE1 (serpin family E member 1)
- STAT1 (signal transducer and activator of transcription 1)
- SUMO1 (small ubiquitin like modifier 1)
- SUPV3L1 (Suv3 like RNA helicase)
- TARBP2 (TARBP2 subunit of RISC loading complex)
- TICAM1 (TIR domain containing adaptor molecule 1)
- TIMP1 (TIMP metallopeptidase inhibitor 1)
- TLR3 (toll like receptor 3)
- TLR7 (toll like receptor 7)
- TNFSF13B (TNF superfamily member 13b)
- TP53 (tumor protein p53)
- TRAF3 (TNF receptor associated factor 3)
- TSLP (thymic stromal lymphopoietin)
- VTRNA2-1 (vault RNA 2-1)
- ZMAT3 (zinc finger matrin-type 3)
- ZNF346 (zinc finger protein 346)

Set: dsrna
